Organism: Rattus norvegicus
Source: Gene Ontology annotations
Aspect: biological process
Evidence codes: IEP expression pattern; ISO sequence orthology

Genes annotated directly (2):
- Hfe (homeostatic iron regulator): involved in, IEP PMID:16208485
- Slco2b1 (solute carrier organic anion transporter family, member 2b1): acts upstream of or within, ISO

GO term: cellular response to iron ion starvation
Any process that results in a change in state or activity of a cell (in terms of movement, secretion, enzyme production, gene expression, etc.) as a result of deprivation of iron ions.
Identifier: GO:0010106
Parent terms: is a cellular response to starvation; part of intracellular iron ion homeostasis
